Organism: Rattus norvegicus
Source: Gene Ontology annotations
Aspect: biological process
Evidence codes: IMP mutant phenotype

Genes annotated directly (2):
- Lrp2 (LDL receptor related protein 2): involved in, IMP PMID:11805171
- Cubn (cubilin): involved in, IMP PMID:11805171

GO term: endocytic hemoglobin import into cell
The directed movement of hemoglobin into a cell by receptor-mediated endocytosis.
Identifier: GO:0020028
Synonyms: haemoglobin uptake; hemoglobin uptake
Parent terms: is a receptor-mediated endocytosis; is a protein transport; is a protein localization to organelle; is a establishment of protein localization to organelle
